# Mental disorders

Organism: Homo sapiens
Source: DisGeNET, all sources
Class: Mental or Behavioral Dysfunction

Score 0.3 or more (12):
COMT, MAOA, DTNBP1, NOS1, DDC, ABCB1, POMC, IFNA2, LMX1B, TRPC6, XK, DGCR8

Score 0.1 to 0.3 (38):
STX1A CACNA1C CIC CNTNAP2 PGPEP1 AMPD3 BDNF BPI DRD2 FKBP5 NR3C1 HLA-A HTR1A HTR2A HTR2C CLDN11 PIK3C2A RELN SAA2 SLC6A3 SLC6A4 MAD1L1 ADAM19 CLOCK KCNMB2
SPTLC1 PHF8 DISC1 RIN2 TPH2 NALCN TTLL6 NCKAP5 DIPK1A LINC00243 LINC01602 SAA2-SAA4 NALCN-AS1

Score below 0.1, mostly text-mined (739):
CRP FMR1 ACE ERBB4 NRG1 IL1B MTHFR TPH1 APOE CNR1 FKBP4 IL6 PDE4B TBX1 WFS1 DAOA CHRNA4 CRHR1 MIR137 ADCYAP1 CRH DRD4 GAD1 GRM5 GSK3B
HTR1B INSRR NPY PVALB TSNAX DISC2 NPAS3 C9orf72 ANK3 DBH DIAPH2 DRD3 ESR1 FAAH GRM2 HTR3A KRT7 LIF MECP2 NTRK2 OPRK1 OXTR S100B SNAP25 TAL1
TCF4 TNF ST8SIA2 ADIPOQ SCLY ZNF804A TAAR1 AGRP AKT1 ARSD TSPO CALB1 CCK CYP2D6 DNMT1 EGR3 ENPEP GDNF GRIN2B HCRT IL10 ITIH3 MAOB NR3C2 NEFL
NUCB2 PAH PSD SLC6A2 TACR1 TH VGF WASF1 ARTN NRXN1 BAG3 NOS1AP SHANK2 BRD1 PINK1 NLRP3 COPD MIR132 ECT SERPINA3 ABO ACTG1 ACTG2 ADARB1 ADCY7
ADH1B ADRB2 AGT ALDH2 APOD AR ASMT ATF4 BRCA1 CACNB2 CAPS CD40 CHRNA7 CSF2 DLG4 DRD5 EGF EPHB2 FGF2 FLT4 FOLH1 FOS FOSB GCH1 GFAP
GRIA1 GRIK4 GRIN1 GRIN2A GRM3 GRM7 HTT HLA-B HSD11B1 HSPG2 IFNG CXCL8 LAMC2 LRP2 MBP NCAM1 NFKB1 NGF OPRM1 P2RX7 PDE4D PDYN CFP SRGN MAPK1
RGS4 RIT2 S100A10 ATXN1 CCL11 SMPD1 SMS SP4 SYT4 TDO2 KMO TP63 IER3 ARHGEF7 ENDOU SGCE PKD2L1 GPR52 FHL5 NRG2 FEZ1 PLPPR4 SV2A SMC2 SLC27A4
ACOT7 ZNF365 PTGR1 SORCS3 MCF2L PRG1 SMUG1 REM1 ASCC1 ISYNA1 TREM1 GNB1L NDE1 SLC12A5 NLGN4X NUFIP2 SEMA6A FTO SHANK3 CHRFAM7A FOXP2 SORCS1 EXOSC6 SEZ6 DDX53
ANKK1 NEGR1 ACTBL2 MIR142 MIR34A MDD1 POTEKP CISD2 BDNF-AS POTEM MICA LINC02210-CRHR1 LOC107987479 LOC110806262 H3P40 A2M ACHE ACLS ACP1 ACTB ADCYAP1R1 ADM ADRA1A ADRA2B AGTR1
AHR ALDH1A1 APC APOB KLK3 AQP4 ARRB2 ARSA ATF3 RERE ATP2A2 ALDH7A1 AVP AVPR2 ADGRB3 BCHE BCL9 BCS1L BDKRB1 BDKRB2 BMP1 BRS3 KLF9 C5 LDLRAD4
CACNA1D DDR1 CAD CALCA CALM1 CALM2 CALM3 CALR CAMP CCKAR CD9 CD22 CD68 CDH7 CDH13 CECR CHAT CHI3L1 CHRM2 CHRM4 CHRNA5 CNP CNR2 KLF6 COX8A
CP CPOX CREBBP CREM CRHBP CSF1R CSF2RB CSNK1D CSNK1E CTLA4 CTNND2 CYP2B6 CYP2C19 CYP3A5 DAB1 DAO DAPK3 BRINP1 DMD DNASE1L3 DNMT3B DPYSL2 DRD1 DUSP2 DYRK1A
S1PR3 EDNRA EEF1A2 EEF1B2P2 EGR1 EPHA3 EPO ERBB2 ESD EXT1 EZH2 ACSL4 FBN1 FGF14 FGFR2 FGR VEGFD FLNA FMO5 FPR2 MTOR NR5A1 GAST GABRA3 GABRB2
GALNS GC GJA1 GJA8 GCLC GLP1R GLUL GPM6A XCR1 GPR42 GRID1 GRIK1 GRIK2 GRIN2C GRIN2D GRP GRPR GSC2 GSTP1 H1-0 HARS1 HINT1 HLA-C HMGCR HNRNPH2
HRC HES1 HSP90AA1 HTR5A HTR7 ICAM1 IDH1 IDUA IFNA1 IFNA13 IGF1 IGF2 IL1RN IL2 IL10RA IL18 IRF6 ITGB3 ITIH4 JUN JUNB JUND ANOS1 KCNJ11 KCNMA1
KPNA3 STMN1 LEP LEPR LRP1 LRP6 LRP5 LSAMP LTBP3 MAG MAP1A MAP6 MARK1 MC4R MCL1 MEF2A MEF2C MGAT1 MIF MMP3 MMP9 MT-CO2 MYT1 NDN NGFR
NOTCH1 NPAS2 NPC1 NPY1R NRCAM NRGN NTF3 NUP98 NR4A2 OPRL1 P2RX4 PRDX1 PARN PAWR PAX6 PCBD1 PCNT PDE4A PDGFB SLC26A4 PENK SLC25A3 SERPINA4 PI4KA PIP4K2A
PLAG1 PLAT PLXNA2 PNN POU3F1 POU3F2 POU5F1 PPP2R2B PRCP PRKCA MAP2K7 PRL PRODH PROS1 WNK3 PSMA7 PSMD9 PSMD13 PTEN PTGDS PTH PTGS2 PTPRG RBBP6 REN
REST SCN1A SCN2A SCN3A SCN8A SCN10A CX3CL1 SDC2 CXCL12 SIM2 SLC1A1 SLC1A2 SLC6A7 SLC6A9 SLC12A2 SLC18A1 SLC18A2 SLC22A3 SLN SNAPC2 SNCA SNRPN SPAST SRF SST
SSTR4 SSTR5 STAT6 CDKL5 SYN1 SYT1 HNF1A HNF1B TGM2 THOP1 TLR5 NR2E1 TSPAN8 CLDN5 TRH TRPM2 TXN TYMS TYR TYROBP UCN VEGFA VIP VLDLR WAS
XBP1 YWHAH ZNF41 PAX8 SEMA3B FXR1 FZD4 SRPX BBOX1 DEGS1 PRKRA PSMG1 PER3 SNURF HAP1 F2RL3 PKMYT1 LPAR2 HTR3B ARHGEF2 DCLK1 ZMYM3 MTA2 MAGI1 GPR50
PDLIM7 NDST3 COX5A NTN1 QKI HOMER1 PIGL NPEPPS CARTPT NCOR2 ISG15 KDM4A HDAC9 HDAC4 RAPGEF5 KEAP1 TRANK1 MED12 PTPRU RBM12 RNF41 OLIG2 SIGMAR1 TUBB4A BAIAP2
UNC13B DEAF1 CXCL13 PDLIM5 CXCR6 CTCF RAI1 WASF3 PDE10A TMED2 TRIM31 TPPP PTPRT CD160 WDHD1 SUPT16H KLK8 FZD10 HRH3 CHP1 ATF5 ZNF507 NCOA6 ASTN2 ACSL6
NEDD4L SYNE1 SIRT5 SIRT1 NCS1 TARDBP SEZ6L LPAR3 PLA2G15 GCA SULT4A1 TANC2 ZBTB20 NAT9 SEZ6L2 NPTN ACAD8 FOXP1 B3GAT1 AGO2 HPGDS BHLHE22 PCSK1N PCLO PYCARD
EEF2K GPR171 PSAT1 KCNIP3 NOX4 NOSIP RMDN1 HSD17B12 AADAT MZB1 DCDC2 INPP5K GPR88 KCNK10 TREM2 GPR85 RETREG1 MAGEL2 AHI1 TRPM7 SLC6A15 RMDN3 APPL2 FBXW7 PI4K2B
SAGE1 SYBU ZNF415 PAG1 GLT8D1 EAF2 ACSS2 ABCB10P1 SLC2A4RG RGMA COQ8A ACKR3 PDXP LDAF1 NDRG2 NLGN2 GRHL3 GER LGR6 SRR GMCL1 GMCL2 CSMD1 STK33 TMEM108
EFHD2 PAGR1 MCPH1 MANEA MICALL2 EHMT1 LRRC8E SPG11 NDEL1 ADAMTS10 PCDH11Y TMTC1 ZGPAT ACCS PTPN5 ATCAY SLC22A16 CNTNAP4 CACNA2D4 CADPS2 LMTK3 SLITRK1 TMEM200A MRGPRX3 MRGPRX4
LRRK2 TMEM132D DEGS2 SYT2 OSR1 SLCO6A1 GPR151 MACROD2 NRSN1 RSS OR2AG1 ARK2N RMDN2 CNTN4 ABCA13 FAAH2 DGKH OXER1 OPN5 GPRC6A STH MRGPRX1 ASPM IS1 OFCC1
DAOA-AS1 OR10A4 BTBD8 CCDC141 MMS MCIDAS PWAR4 GSTK1 NPSR1 FIBIN MIR155 MIR15A MIR182 MIR184 MIR21 MIR212 MIR320A MIR34B VN1R17P GPR166P MIR330 MIR378A ARK2C MIR499A NPS
CTXN3 SCZD12 MIR484 POU5F1P3 TMEM200C POU5F1P4 LINC00273 PTLS BED COMETT DISC1FP1 TEMPS MTCO2P12 H3P19

UMLS: C0004936
